Signature: Ovarian_Bonome05_13genes
Species: Homo sapiens
Database: GeneSigDB
Description: Table 2B. Pathway genes unique to LMP ovarian tumors that inhibit tumor progression and metastasis (average fold change 1.5 or more; P < 0.001)
Tissue: Ovarian
Study organism: Human
Platform: affy_U133Plus2
Source paper: PMID 16288054, Table2b1

Genes (12):
- CDKN1A (cyclin dependent kinase inhibitor 1A)
- EED (embryonic ectoderm development)
- FECH (ferrochelatase)
- GDF15 (growth differentiation factor 15)
- ITGAV (integrin subunit alpha V)
- ITGB1 (integrin subunit beta 1)
- PML (PML nuclear body scaffold)
- POLH (DNA polymerase eta)
- PPM1A (protein phosphatase, Mg2+/Mn2+ dependent 1A)
- RHOA (ras homolog family member A)
- TP53 (tumor protein p53)
- UBE2D1 (ubiquitin conjugating enzyme E2 D1)
